Compound: Leukotriene C4
Species: Homo sapiens
Database: Probes & Drugs

Targets (5):
- CYSLTR1 (cysteinyl leukotriene receptor 1): agonist; biochemical pActivity 7.4
- ALDH1A1 (aldehyde dehydrogenase 1 family member A1): biochemical pActivity 4.35
- FPR2 (formyl peptide receptor 2): agonist
- CYSLTR2 (cysteinyl leukotriene receptor 2): agonist; biochemical pActivity 8.05
- GPR17 (G protein-coupled receptor 17): agonist; biochemical pActivity 8.66
